# cellular bud neck split septin rings

Organism: Candida albicans SC5314
Source: Gene Ontology annotations
Aspect: cellular component
Evidence codes: IDA direct assay

Two separate septin rings that are formed from the septin collar at the time of cytokinesis in cells that divide by budding. These two rings are thought to delineate a special compartment in which factors involved in cytokinesis are concentrated.

Genes annotated directly (1):
- BNR1 (Bnr1p): located in, IDA PMID:18923418

Identifier: GO:0032177
Parent terms: is a cellular bud neck septin structure; is a cleavage apparatus septin structure; is a split septin rings
